# Tryptophan catabolism leading to NAD+ production

Organism: Homo sapiens
Source: miEAA, miRPathDB WikiPathways mature

microRNAs (4):
hsa-miR-223-3p hsa-miR-4683 hsa-miR-6835-5p hsa-miR-4803
